# PPFIA4

Organism: Homo sapiens
Source: miEAA, miRTarBase mature

microRNAs (17):
hsa-miR-21-5p hsa-miR-30c-1-3p hsa-miR-30c-2-3p hsa-miR-335-5p hsa-miR-4450 hsa-miR-4667-5p hsa-miR-4693-3p hsa-miR-4700-5p hsa-miR-4731-5p hsa-miR-5192 hsa-miR-5589-5p hsa-miR-6731-5p hsa-miR-6788-5p hsa-miR-6857-5p hsa-miR-6878-5p hsa-miR-8085 hsa-miR-8089
